Organism: Homo sapiens
Source: miEAA, miRPathDB GO Biological process mature

microRNAs (76):
hsa-miR-206, hsa-miR-943, hsa-miR-221-3p, hsa-miR-223-3p, hsa-miR-5003-5p, hsa-miR-574-3p, hsa-miR-153-3p, hsa-miR-124-3p, hsa-miR-200a-3p, hsa-miR-320c, hsa-miR-152-3p, hsa-miR-638, hsa-miR-196b-5p, hsa-miR-22-3p, hsa-miR-140-5p, hsa-miR-126-3p, hsa-miR-15a-5p, hsa-miR-106a-5p, hsa-miR-204-5p, hsa-miR-23a-3p, hsa-miR-518c-3p, hsa-miR-214-3p, hsa-miR-19a-3p, hsa-miR-29a-3p, hsa-miR-195-5p,
hsa-miR-148b-3p, hsa-miR-26a-5p, hsa-miR-663a, hsa-miR-576-5p, hsa-miR-146a-5p, hsa-miR-182-5p, hsa-miR-205-5p, hsa-miR-199a-3p, hsa-miR-144-3p, hsa-miR-448, hsa-miR-184, hsa-miR-29b-3p, hsa-miR-21-5p, hsa-miR-181a-5p, hsa-miR-200c-3p, hsa-miR-18a-5p, hsa-miR-185-5p, hsa-miR-125a-5p, hsa-miR-145-5p, hsa-miR-1181, hsa-miR-708-5p, hsa-miR-376c-3p, hsa-miR-572, hsa-miR-125b-1-3p, hsa-miR-422a,
hsa-miR-27a-3p, hsa-miR-25-3p, hsa-miR-429, hsa-miR-1471, hsa-miR-33b-5p, hsa-miR-199a-5p, hsa-miR-132-3p, hsa-miR-125b-5p, hsa-miR-200b-3p, hsa-miR-323a-3p, hsa-miR-222-3p, hsa-miR-203a-3p, hsa-miR-224-5p, hsa-miR-9-5p, hsa-miR-101-3p, hsa-miR-494-3p, hsa-miR-34a-5p, hsa-miR-378a-3p, hsa-miR-133b, hsa-miR-339-3p, hsa-miR-183-5p, hsa-miR-4800-3p, hsa-miR-128-3p, hsa-miR-34c-5p, hsa-miR-148a-3p,
hsa-miR-141-3p

microRNA set: developmental growth
